Organism: Homo sapiens
Source: Probes & Drugs

Targets (6):
- RORC (RAR related orphan receptor C): biochemical pActivity 5.05
- KDM4E (lysine demethylase 4E): biochemical pActivity 5.0
- NPSR1 (neuropeptide S receptor 1): biochemical pActivity 5.0
- FTL (ferritin light chain): biochemical pActivity 4.45
- LMNA (lamin A/C): biochemical pActivity 4.95
- MAPT (microtubule associated protein tau): biochemical pActivity 4.82

Compound: PD156023
